Organism: Canis lupus familiaris
Source: Gene Ontology annotations
Aspect: molecular function
Evidence codes: IBA biological aspect of ancestor; IEA electronic annotation

Genes annotated directly (2):
- HMOX1: enables, IEA; IBA
- HMOX2: enables, IEA; IBA

GO term: heme oxygenase (decyclizing) activity
Catalysis of the reaction: heme b + 3 O2 + 3 reduced [NADPH-hemoprotein reductase] = biliverdin + CO + Fe2+ + H+ + 3 H2O + 3 oxidized [NADPH-hemoprotein reductase].
Identifier: GO:0004392
Synonyms: haem oxygenase (decyclizing) activity
Parent terms: is a oxidoreductase activity, acting on paired donors, with incorporation or reduction of molecular oxygen, reduced flavin or flavoprotein as one donor, and incorporation of one atom of oxygen
